Organism: Homo sapiens
Source: miEAA, Cellular miRNAome Highly expressed mature

microRNAs (14):
- hsa-miR-10b-5p
- hsa-miR-10a-5p
- hsa-miR-302d-3p
- hsa-miR-92a-3p
- hsa-miR-26a-5p
- hsa-miR-21-5p
- hsa-miR-99b-5p
- hsa-miR-92b-3p
- hsa-miR-302a-5p
- hsa-miR-191-5p
- hsa-miR-148a-3p
- hsa-miR-302b-3p
- hsa-miR-22-3p
- hsa-miR-302a-3p

microRNA set: Highly expressed in iPSC umbilical cord blood
